palmitoyl hydrolase activity
Bos taurus, Gene Ontology annotations

Catalysis of a hydrolase reaction that removes a palmitoyl moiety from some substrate.

Identifier: GO:0098599
Parent terms: is a hydrolase activity
Child terms with annotated genes: palmitoyl-(protein) hydrolase activity (14)
Aspect: molecular function
Evidence codes: IBA biological aspect of ancestor; IEA electronic annotation; ISS sequence or structural similarity

Genes annotated directly (2):
- PPT1 (palmitoyl-protein thioesterase 1): enables, IEA
- PPT2 (palmitoyl-protein thioesterase 2): enables, IEA; ISS; IBA

Further genes annotated to more specific terms (13):
- ABHD17A (abhydrolase domain containing 17A, depalmitoylase)
- ABHD10 (abhydrolase domain containing 10, depalmitoylase)
- CPT1C (carnitine palmitoyltransferase 1C)
- DESI2 (desumoylating isopeptidase 2)
- ABHD17C (abhydrolase domain containing 17C, depalmitoylase)
- LYPLA1 (lysophospholipase 1)
- A0AAA9SGT7
- LYPLA2 (lysophospholipase 2)
- LYPLAL1 (lysophospholipase like 1)
- ABHD17B (abhydrolase domain containing 17B, depalmitoylase)
- DESI1 (desumoylating isopeptidase 1)
- G3MWX2
- CLN5 (CLN5 intracellular trafficking protein)
